Gene list: PE(18:2(9Z,12Z)/18:3(9Z,12Z,15Z))
Species: Homo sapiens
Database: Harmonizome dataset HMDB Metabolites of Enzymes
Link: http://www.hmdb.ca/metabolites/HMDB09095
Set type: metabolite
Association: protein-metabolite associations by manual literature curation
Measurement: association by literature curation

Genes (42):
PLA2G4B, ATP8B2, PISD, ATP9A, PLSCR1, PEBP4, PLA2G2E, ATP8A1, PLA2G4A, ATP10A, PLSCR3, PLA2G3, PEMT, PLTP, ATP8B3, PLD3, PLA2G10, PLD1, ATP8A2, PLD4, ATP10B, PLSCR5, ATP11C, CEPT1, PLA2G2F,
ATP10D, ATP11B, PLA2G12B, ATP8B1, PLA2G5, PLA2G2D, ABHD4, PLA2G1B, ATP11A, PLD2, PLSCR4, PEBP1, PLSCR2, SELENOI, PLA2G6, NAPEPLD, ATP8B4
